Organism: Arabidopsis thaliana
Source: Gene Ontology annotations
Aspect: molecular function
Evidence codes: IBA biological aspect of ancestor; IDA direct assay; IEA electronic annotation; ISS sequence or structural similarity

Genes annotated directly (6):
- AT1G51040 (Protein kinase superfamily protein): enables, IEA; ISS
- PI4K GAMMA 4: enables, IDA PMID:17880284; IEA
- ATPI4K ALPHA: enables, IDA PMID:12805633; IDA PMID:9712908; IEA; IBA
- PI-4KBETA1 (phosphatidylinositol 4-OH kinase beta1): enables, IDA PMID:10026194; IDA PMID:12805633; IEA; IBA
- PI4K GAMMA 7: enables, IDA PMID:17880284; IEA
- PI-4KBETA2 (phosphatidylinositol 4-OH kinase beta2): enables, IEA; ISS; IBA

Genes annotated directly: enables, IEA (8):
AT1G13640, AT1G26270, AT1G27535, AT1G64460, AT3G43950, AT3G56600, AT5G24240, PI4K GAMMA 1

GO term: 1-phosphatidylinositol 4-kinase activity
Catalysis of the reaction: a 1-phosphatidyl-1D-myo-inositol + ATP = a 1-phosphatidyl-1D-myo-inositol 4-phosphate + ADP + H+.
Identifier: GO:0004430
Synonyms: phosphatidylinositol 4-kinase activity; PI 4-kinase activity; PI4-kinase activity; PI4K; PI4K-alpha activity; PtdIns-4-kinase activity
Parent terms: is a phosphatidylinositol kinase activity
